Organism: Rattus norvegicus
Source: Gene Ontology annotations
Aspect: biological process
Evidence codes: ISO sequence orthology

Genes annotated directly: acts upstream of or within, ISO (4):
- Wnt4 (Wnt family member 4)
- Fgf2 (fibroblast growth factor 2)
- Fgf8 (fibroblast growth factor 8)
- Bmp2 (bone morphogenetic protein 2)

GO term: thyroid-stimulating hormone-secreting cell differentiation
The process in which a relatively unspecialized cell acquires specialized structural and/or functional features of a thyroid-stimulating hormone-secreting cell. A thyroid-stimulating hormone-secreting cell is a basophil cell of the anterior pituitary that produces thyroid-stimulating hormone, thyrotrophin.
Identifier: GO:0060129
Synonyms: beta-basophil differentiation; thyroid stimulating hormone secreting cell differentiation; thyrotrope differentiation; thyrotroph differentiation; TSH-secreting cell differentiation
Parent terms: is a glandular epithelial cell differentiation; is a forebrain neuron differentiation; is a neuroendocrine cell differentiation; part of adenohypophysis development
